microRNA set: MRPS31
Species: Homo sapiens
Database: miEAA, miRTarBase mature

microRNAs (1):
- hsa-miR-16-5p
